# RP11-296O14.3

Organism: Homo sapiens
Source: miEAA, NPInter mature

microRNAs (1):
hsa-miR-106a-3p
